# ZNF646 (zinc finger protein 646)

Organism: Homo sapiens
Source: ChEA3 tissue library, fibroblast
Content: genes co-expressed with the factor in samples of this tissue

Co-expressed genes (300):
TAOK2, GTF3C1, FBXL19, SBF1, ATXN7L3, CHD4, DDB1, LLGL1, EEF2, BLTP2, ZBTB7B, MAPK8IP3, EXOC7, NUMA1, TBC1D16, SMG5, SPTAN1, DGKZ, BAG6, UPF1, STRN4, NEURL4, MTA2, SMCR8, TRAF7,
ZSWIM8, LEMD2, KDM5C, CDC42BPB, LDB1, GCN1, PPP1R9B, PIP4K2B, RPTOR, PLCG1, TCF20, INTS1, RNF40, SENP3, PLXNA1, SND1, CEP170B, FKBP8, DLG4, PHRF1, AP3D1, GRK2, ARHGEF11, CMTR1, SUPT5H,
MTOR, ZC3H7B, ZNF687, LONP1, PTPRS, ZNF512B, USP19, GBF1, RABL6, PRRC2A, EIF4G1, CAPN15, CIC, CCAR2, CSPG4P10, RGP1, BAHD1, CHD8, AKT1, SCRIB, HIRA, AP2A1, FZR1, MEGF8, PKD1,
NACC1, MYO18A, DBN1, BCR, MPRIP, C15orf62, AMBRA1, TMEM259, FAM53B, GAK, REXO1, AKAP8L, ARFGAP1, USP20, INPPL1, ADD1, CSNK1G2, ZZEF1, U2AF2, HDLBP, MOGS, SCAP, ACIN1, DGCR2, RBM15B,
TRAPPC10, DDX23, SUPT6H, DNM2, URB1, MAPK8IP1, SYMPK, ATRN, RALGDS, PSMD3, TMEM63B, GLYR1, KHNYN, CTDP1, WDTC1, NOP9, ABL1, PPP6R2, DVL1, NELFB, BRSK1, HUWE1, CENPB, STK11, ZNF205,
WDR82, USP5, PI4KA, POLR1A, DYNC1H1, HTT, ARHGEF2, PRRC2B, MFN2, GATAD2A, RAB11FIP3, MARK2, KDM4B, FSCN1, PGAP6, SLC4A2, UBTF, SCAF1, CLCN7, ORMDL3, CLUH, UBR4, GTPBP1, ZNF598, HK1,
BTBD2, PKN1, NFE2L1, ZNF609, UBN1, USF2, DNAJC5, MINK1, PPP6R1, EVI5L, MIB2, ZNF316, ERF, ABHD17A, CLIP2, TMEM250, ANAPC2, BRD1, FOXK2, SKIC2, SH3GLB2, RRBP1, ZBTB22, MADD, DIDO1,
SNPH, ZNF282, CUL7, PTPA, ZNF777, FLNA, PEX5, AXIN1, RAB35, HNRNPL, TRRAP, MTA1, NCS1, PCNX3, SBNO2, GRAMD4, ACAP3, RP11-958N24.1, IRF2BP1, PPP1R12C, ARAP1, EDC4, REPIN1, DNAJB2, CNOT12,
CARM1, SEC16A, PLCB3, GNA11, AP2A2, HECTD4, EIF4H, SPINDOC, WDR81, SCYL1, YKT6, SNRNP70, BCAR1, MCM3AP, DCAF8, TEKTIP1, NSMF, LSM14B, TRIM28, ANXA6, MLLT6, EPHB4, ZNF787, ARHGAP35, PBXIP1,
SLC12A4, UBA1, HERC2, NPLOC4, MAPKAPK2, CACTIN, MYO9B, WRNIP1, ATG2A, FKBP10, GPSM1, ARHGAP39, CLSTN1, FAM168B, PLXNB2, CHPF2, GOLGA2P7, WDR6, YBX1, TBC1D9B, TLE5, ATXN1L, GPR107, SEC24C, DAB2IP,
ABR, LZTS2, RP11-1212A22.1, RAD23B, FLII, DHX38, CLPTM1, KMT2B, PLEKHM2, SMURF1, HNRNPUL1, KDM2A, EHMT2, NOTCH2, KIFC2, COPA, TRIO, GANAB, CDC34, APH1A, PRPF8, PKD1P1, TRAF4, GDI1, ZBTB4,
RAPGEF1, UBE3C, PES1, HCFC1, ZNF592, FBXO10, PITPNM1, RUSF1, ZNF629, CALM3, FAM168A, APP, TBKBP1, FAM193B, VPS18, LRP3, XPO6, NCKAP5L, ZFTRAF1, PBX2, AP1B1, MGRN1, GNB1, PTK7, MAZ
